Pathway: BIOCARTA_TID_PATHWAY
Species: Rattus norvegicus
Database: MSigDB C2, Enrichment Map gene sets
Note: members projected from human orthologs

Genes (17):
- Dnaja3 (DnaJ heat shock protein family (Hsp40) member A3)
- Ifng (interferon gamma)
- Ifngr1 (interferon gamma receptor 1)
- Ifngr2 (interferon gamma receptor 2)
- Ikbkb (inhibitor of nuclear factor kappa B kinase subunit beta)
- Jak2 (Janus kinase 2)
- Lin7a (lin-7 cell polarity scaffold A)
- Nfkb1 (nuclear factor kappa B subunit 1)
- Nfkbia (NFKB inhibitor alpha)
- Rb1 (RB transcriptional corepressor 1)
- Rela (RELA proto-oncogene, NF-kB subunit)
- Tnf (tumor necrosis factor)
- Tnfrsf1a (TNF receptor superfamily member 1A)
- Tnfrsf1b (TNF receptor superfamily member 1B)
- Tp53 (tumor protein p53)
- Ush1c (USH1 protein network component harmonin)
- Wt1 (WT1 transcription factor)
